microRNA set: histone H3 acetylation
Species: Mus musculus
Database: miEAA, miRPathDB GO Biological process mature

microRNAs (1):
- mmu-miR-3078-5p
